# Granulomatous Angiitis

Organism: Homo sapiens
Source: DisGeNET, all sources
Class: Disease or Syndrome

Score 0.1 to 0.3 (1):
- CCL2 (C-C motif chemokine ligand 2)

Score below 0.1, mostly text-mined (5):
- BRAF (B-Raf proto-oncogene, serine/threonine kinase)
- MIF (macrophage migration inhibitory factor)
- MAP2K7 (mitogen-activated protein kinase kinase 7)
- TSHZ1 (teashirt zinc finger homeobox 1)
- GCA (grancalcin)

UMLS: C0018202
